# Human adenovirus 52 fiber-1

Organism: Homo sapiens
Source: Enrichr library Virus-Host PPI P-HIPSTer 2020
Set type: human proteins that interact, or are predicted to interact, with a virus or viral protein
Resource: http://phipster.org/

Genes (17):
- APP (amyloid beta precursor protein)
- ARRB2 (arrestin beta 2)
- ATM (ATM serine/threonine kinase)
- B2M (beta-2-microglobulin)
- BAG3 (BAG cochaperone 3)
- BRCA1 (BRCA1 DNA repair associated)
- CDKN2A (cyclin dependent kinase inhibitor 2A)
- CTNNB1 (catenin beta 1)
- FN1 (fibronectin 1)
- GRB2 (growth factor receptor bound protein 2)
- ILK (integrin linked kinase)
- NFKB1 (nuclear factor kappa B subunit 1)
- NOTCH1 (notch receptor 1)
- SRC (SRC proto-oncogene, non-receptor tyrosine kinase)
- STAT1 (signal transducer and activator of transcription 1)
- STAT3 (signal transducer and activator of transcription 3)
- VCAM1 (vascular cell adhesion molecule 1)
